# mitochondrial DNA repair (GO:0043504)

Organism: Mus musculus
Source: miEAA, GO Annotations indirect mature

microRNAs (4):
- mmu-miR-30e-5p
- mmu-miR-124-3p
- mmu-miR-138-5p
- mmu-miR-7a-5p
